Organism: Caenorhabditis elegans
Source: WormEnrichr library GO Biological Process GeneRIF
Set type: genes linked to the term through PubMed papers that mention both

Genes (14):
srp-2, skn-1, srp-3, lrk-1, ooc-5, sup-9, atf-7, cysl-3, drp-1, egl-1, cysl-1, cysl-2, glrx-10, ire-1

Set: cysteine biosynthetic process from serine (GO:0006535)
